Organism: Homo sapiens
Source: Harmonizome dataset HMDB Metabolites of Enzymes
Set type: metabolite
Association: protein-metabolite associations by manual literature curation
Measurement: association by literature curation

Genes (34):
MOGAT1, DGAT1, PNLIP, CPT2, LIPF, LIPA, PLB1, CES1, MGLL, LIPG, MTTP, LPL, PNLIPRP1, CETP, APOB, PNLIPRP2, APOE, MOGAT2, P4HB, APOC3, LIPC, APOA4, CEL, MOGAT3, CPT1A,
DGAT2, APOA5, LIPE, CD36, APOA1, PNPLA3, PNPLA4, SLC27A1, CPT1B

Set: TG(14:1(9Z)/20:4(5Z,8Z,11Z,14Z)/20:4(8Z,11Z,14Z,17Z))
Link: http://www.hmdb.ca/metabolites/HMDB48179
